NODAKENIN
Homo sapiens, Probes & Drugs

Targets (5):
- ACHE (acetylcholinesterase (Yt blood group)): biochemical pActivity 4.17
- ALDH1A1 (aldehyde dehydrogenase 1 family member A1): biochemical pActivity 4.8
- GAA (alpha glucosidase): biochemical pActivity 4.45
- HPGD (15-hydroxyprostaglandin dehydrogenase): biochemical pActivity 4.55
- L3MBTL1 (L3MBTL histone methyl-lysine binding protein 1): biochemical pActivity 4.6
